Relations of Homo sapiens TRPV2 in MSigDB transcription factor motif sets, through Pathway Commons

TRPV2 has its expression controlled by GABPA; GABPB2; PAX4; RUNX1; SPI1; TFCP2.